Organism: Homo sapiens
Source: TransmiR v3, ChIP-seq

Level 1: binding at a predicted promoter (702):
hsa-mir-548h-5, hsa-mir-548j, hsa-mir-4440, hsa-mir-645, hsa-mir-199a-1, hsa-mir-610, hsa-mir-12122, hsa-mir-498, hsa-mir-4777, hsa-mir-381, hsa-mir-4801, hsa-mir-4706, hsa-mir-7973-2, hsa-mir-5693, hsa-mir-486-2, hsa-mir-7150, hsa-mir-6744, hsa-mir-3714, hsa-mir-4644, hsa-mir-4526, hsa-mir-10393, hsa-mir-12135, hsa-mir-6513, hsa-mir-4265, hsa-mir-331,
hsa-mir-6863, hsa-mir-4660, hsa-mir-8086, hsa-mir-9-3, hsa-mir-8070, hsa-mir-3198-2, hsa-mir-1199, hsa-mir-1296, hsa-mir-3168, hsa-mir-4781, hsa-mir-1538, hsa-mir-28, hsa-mir-5689, hsa-mir-3909, hsa-mir-4418, hsa-mir-6777, hsa-mir-938, hsa-mir-11401, hsa-mir-4325, hsa-mir-5188, hsa-mir-8082, hsa-mir-548a-2, hsa-mir-583, hsa-mir-4782, hsa-mir-1302-8,
hsa-mir-6833, hsa-mir-5010, hsa-mir-6089-1, hsa-mir-3685, hsa-mir-4650-2, hsa-mir-1207, hsa-mir-8079, hsa-mir-4669, hsa-mir-770, hsa-mir-93, hsa-mir-1976, hsa-mir-600, hsa-mir-374b, hsa-mir-6776, hsa-mir-4470, hsa-mir-4707, hsa-mir-526b, hsa-mir-222, hsa-mir-6076, hsa-mir-9898, hsa-mir-211, hsa-mir-4446, hsa-mir-3193, hsa-mir-3670-4, hsa-mir-4730,
hsa-mir-181b-2, hsa-mir-1263, hsa-mir-4659b, hsa-mir-889, hsa-mir-4501, hsa-mir-30a, hsa-mir-548ap, hsa-mir-4748, hsa-mir-544a, hsa-mir-6529, hsa-mir-4713, hsa-mir-2054, hsa-mir-7843, hsa-mir-1302-3, hsa-mir-7702, hsa-mir-4641, hsa-let-7a-3, hsa-mir-4733, hsa-mir-3921, hsa-mir-548aa-2, hsa-mir-5580, hsa-mir-4710, hsa-mir-26b, hsa-mir-548am, hsa-mir-4254,
hsa-mir-539, hsa-mir-934, hsa-mir-8055, hsa-mir-3660, hsa-mir-4528, hsa-mir-4269, hsa-mir-4738, hsa-mir-3135a, hsa-mir-4763, hsa-mir-22, hsa-mir-4496, hsa-mir-3925, hsa-mir-8073, hsa-mir-550a-1, hsa-mir-548g, hsa-mir-3181, hsa-mir-6875, hsa-mir-5584, hsa-mir-489, hsa-mir-10399, hsa-mir-1302-10, hsa-mir-5694, hsa-mir-1252, hsa-mir-3619, hsa-mir-7-1,
hsa-mir-759, hsa-mir-587, hsa-mir-3668, hsa-mir-4776-2, hsa-mir-373, hsa-mir-1271, hsa-mir-4742, hsa-mir-619, hsa-mir-3688-2, hsa-mir-3132, hsa-mir-23a, hsa-mir-4260, hsa-mir-1258, hsa-mir-5699, hsa-mir-4464, hsa-mir-218-1, hsa-mir-941-1, hsa-mir-3180-5, hsa-mir-6724-1, hsa-mir-335, hsa-mir-4754, hsa-mir-6876, hsa-mir-1206, hsa-mir-4539, hsa-mir-4650-1,
hsa-mir-4441, hsa-mir-7849, hsa-mir-2117, hsa-mir-4519, hsa-mir-1185-2, hsa-mir-6073, hsa-mir-3927, hsa-mir-4473, hsa-mir-371a, hsa-mir-548m, hsa-mir-922, hsa-mir-3143, hsa-mir-652, hsa-mir-876, hsa-mir-671, hsa-mir-3148, hsa-mir-3162, hsa-mir-548ac, hsa-mir-655, hsa-mir-181d, hsa-mir-613, hsa-mir-4308, hsa-mir-4737, hsa-mir-128-2, hsa-mir-4775,
hsa-mir-550b-1, hsa-mir-4329, hsa-mir-6772, hsa-mir-6787, hsa-mir-873, hsa-mir-330, hsa-mir-646, hsa-mir-519e, hsa-mir-4699, hsa-mir-3124, hsa-mir-515-2, hsa-mir-181c, hsa-mir-940, hsa-mir-6782, hsa-mir-5191, hsa-mir-378h, hsa-mir-4451, hsa-mir-10392, hsa-mir-10525, hsa-mir-638, hsa-mir-4287, hsa-mir-6825, hsa-mir-7159, hsa-mir-4442, hsa-mir-4282,
hsa-mir-1255b-2, hsa-mir-4298, hsa-mir-4659a, hsa-mir-8089, hsa-mir-548h-2, hsa-mir-26a-1, hsa-mir-361, hsa-mir-4537, hsa-mir-562, hsa-mir-548e, hsa-mir-133a-1, hsa-mir-4463, hsa-mir-3159, hsa-mir-6500, hsa-mir-6811, hsa-mir-6718, hsa-mir-29c, hsa-mir-4434, hsa-mir-6508, hsa-mir-3174, hsa-mir-635, hsa-mir-4670, hsa-mir-99a, hsa-mir-7162, hsa-mir-4729,
hsa-mir-604, hsa-mir-1226, hsa-mir-4486, hsa-mir-378j, hsa-mir-1288, hsa-mir-1469, hsa-mir-4259, hsa-mir-5704, hsa-mir-7156, hsa-mir-4508, hsa-mir-1913, hsa-mir-3646, hsa-mir-3165, hsa-mir-182, hsa-mir-5696, hsa-mir-578, hsa-mir-6862-1, hsa-mir-6511a-2, hsa-mir-326, hsa-mir-3675, hsa-mir-6887, hsa-mir-6889, hsa-mir-548c, hsa-mir-7109, hsa-mir-1302-5,
hsa-mir-6860, hsa-mir-106b, hsa-mir-620, hsa-mir-3926-2, hsa-mir-4289, hsa-mir-3678, hsa-mir-3975, hsa-mir-3679, hsa-mir-4530, hsa-mir-4487, hsa-mir-421, hsa-mir-3188, hsa-mir-4753, hsa-mir-6882, hsa-mir-1233-2, hsa-mir-212, hsa-mir-5692c-2, hsa-mir-621, hsa-mir-3650, hsa-mir-6761, hsa-mir-4310, hsa-mir-125b-1, hsa-mir-320c-1, hsa-mir-4709, hsa-mir-2467,
hsa-mir-4505, hsa-mir-1255a, hsa-mir-5703, hsa-mir-24-2, hsa-mir-374a, hsa-mir-6823, hsa-mir-3180-3, hsa-mir-1180, hsa-mir-3179-1, hsa-mir-640, hsa-mir-4803, hsa-mir-4465, hsa-mir-6090, hsa-mir-1302-2, hsa-mir-2278, hsa-mir-1539, hsa-mir-34b, hsa-mir-584, hsa-mir-3186, hsa-mir-3194, hsa-mir-3913-2, hsa-mir-3198-1, hsa-mir-27b, hsa-mir-5697, hsa-mir-4495,
hsa-mir-10401, hsa-mir-1200, hsa-mir-642b, hsa-mir-6722, hsa-mir-548f-5, hsa-mir-3155a, hsa-mir-4503, hsa-mir-1305, hsa-mir-3960, hsa-mir-519c, hsa-mir-4489, hsa-mir-4492, hsa-mir-342, hsa-mir-6737, hsa-mir-3128, hsa-mir-3605, hsa-mir-548ae-1, hsa-mir-4672, hsa-mir-1537, hsa-mir-5739, hsa-mir-3166, hsa-mir-3179-2, hsa-mir-484, hsa-mir-520e, hsa-mir-6788,
hsa-mir-8059, hsa-mir-3686, hsa-mir-548bb, hsa-mir-4324, hsa-mir-4483, hsa-mir-4433a, hsa-mir-4674, hsa-mir-3117, hsa-mir-1234, hsa-mir-3682, hsa-mir-520f, hsa-mir-6511b-1, hsa-mir-372, hsa-mir-3622b, hsa-mir-4708, hsa-mir-3621, hsa-mir-504, hsa-mir-320e, hsa-mir-1910, hsa-mir-5586, hsa-mir-1323, hsa-mir-1302-6, hsa-mir-4668, hsa-mir-514b, hsa-mir-320c-2,
hsa-mir-670, hsa-mir-4429, hsa-mir-3179-3, hsa-mir-6794, hsa-mir-34c, hsa-mir-4794, hsa-mir-466, hsa-mir-5707, hsa-mir-9851, hsa-mir-6881, hsa-mir-3648-2, hsa-mir-8485, hsa-mir-4999, hsa-mir-612, hsa-mir-4797, hsa-mir-4314, hsa-mir-1306, hsa-mir-6826, hsa-mir-3606, hsa-mir-4507, hsa-mir-1185-1, hsa-mir-3658, hsa-mir-548o-2, hsa-mir-7973-1, hsa-mir-6731,
hsa-mir-3661, hsa-mir-4686, hsa-let-7b, hsa-mir-12131, hsa-mir-221, hsa-mir-6789, hsa-mir-1468, hsa-mir-10394, hsa-mir-4425, hsa-mir-10400, hsa-mir-6510, hsa-mir-4716, hsa-mir-548aq, hsa-mir-345, hsa-mir-3690-1, hsa-mir-301b, hsa-mir-3151, hsa-mir-6830, hsa-mir-33b, hsa-mir-4759, hsa-mir-1301, hsa-mir-4514, hsa-mir-3200, hsa-mir-3915, hsa-mir-1843,
hsa-mir-200c, hsa-mir-2115, hsa-mir-27a, hsa-mir-6806, hsa-mir-3160-2, hsa-mir-1273c, hsa-mir-5684, hsa-mir-4328, hsa-mir-129-2, hsa-mir-4420, hsa-mir-6516, hsa-mir-29b-2, hsa-mir-4258, hsa-mir-550b-2, hsa-mir-3618, hsa-mir-7976, hsa-mir-9718, hsa-mir-1268b, hsa-mir-4790, hsa-mir-6858, hsa-mir-548at, hsa-mir-1275, hsa-mir-151a, hsa-mir-3180-1, hsa-mir-6734,
hsa-mir-3657, hsa-mir-8063, hsa-mir-4516, hsa-mir-10395, hsa-mir-941-4, hsa-mir-6886, hsa-mir-5197, hsa-mir-9903, hsa-mir-4280, hsa-mir-24-1, hsa-mir-7848, hsa-mir-548d-2, hsa-mir-5190, hsa-mir-5011, hsa-mir-10397, hsa-mir-4677, hsa-mir-4284, hsa-mir-1184-1, hsa-mir-545, hsa-mir-181a-1, hsa-mir-6069, hsa-mir-6729, hsa-mir-6070, hsa-mir-6815, hsa-mir-7113,
hsa-mir-661, hsa-mir-6770-2, hsa-mir-3150b, hsa-mir-4726, hsa-mir-181a-2, hsa-mir-551a, hsa-mir-141, hsa-mir-6822, hsa-mir-12118, hsa-mir-4645, hsa-mir-6071, hsa-mir-130b, hsa-mir-1245b, hsa-mir-548o, hsa-mir-4522, hsa-mir-3652, hsa-mir-548ax, hsa-mir-3180-2, hsa-mir-4712, hsa-mir-9902-2, hsa-mir-6512, hsa-mir-4694, hsa-mir-3923, hsa-mir-663a, hsa-mir-12136,
hsa-mir-6736, hsa-mir-11181, hsa-mir-650, hsa-mir-575, hsa-mir-132, hsa-mir-4638, hsa-mir-3910-1, hsa-mir-7852, hsa-mir-8057, hsa-mir-548k, hsa-mir-3145, hsa-mir-595, hsa-mir-320b-1, hsa-mir-125b-2, hsa-mir-550a-2, hsa-mir-325, hsa-mir-12117, hsa-mir-12128, hsa-mir-4439, hsa-let-7c, hsa-mir-6126, hsa-mir-191, hsa-mir-5705, hsa-mir-4513, hsa-mir-6800,
hsa-mir-6865, hsa-mir-3913-1, hsa-mir-6796, hsa-mir-572, hsa-mir-101-1, hsa-mir-3121, hsa-mir-3622a, hsa-mir-7151, hsa-mir-3918, hsa-mir-3934, hsa-mir-548u, hsa-mir-196a-2, hsa-mir-6132, hsa-mir-153-2, hsa-mir-6740, hsa-mir-4654, hsa-mir-556, hsa-mir-3671, hsa-mir-3648-1, hsa-mir-4675, hsa-mir-5186, hsa-mir-569, hsa-mir-4302, hsa-mir-3929, hsa-mir-4504,
hsa-mir-629, hsa-mir-4286, hsa-mir-3196, hsa-mir-632, hsa-mir-6515, hsa-mir-4316, hsa-mir-6124, hsa-mir-4731, hsa-mir-4703, hsa-mir-1245a, hsa-mir-548f-4, hsa-mir-4691, hsa-mir-3670-3, hsa-mir-4466, hsa-mir-6081, hsa-mir-4772, hsa-mir-1283-1, hsa-mir-3978, hsa-mir-4256, hsa-mir-4632, hsa-mir-3125, hsa-mir-4304, hsa-mir-6838, hsa-mir-6829, hsa-mir-12125,
hsa-mir-3164, hsa-mir-515-1, hsa-mir-3160-1, hsa-mir-3116-2, hsa-mir-4257, hsa-mir-1225, hsa-mir-4472-2, hsa-mir-5088, hsa-mir-3184, hsa-mir-548b, hsa-mir-3197, hsa-mir-135b, hsa-mir-2861, hsa-mir-1277, hsa-mir-5087, hsa-mir-593, hsa-mir-548an, hsa-mir-5581, hsa-mir-4640, hsa-mir-3183, hsa-mir-941-5, hsa-mir-4499, hsa-mir-6745, hsa-mir-8084, hsa-mir-4433b,
hsa-mir-1279, hsa-mir-603, hsa-mir-4493, hsa-mir-6852, hsa-mir-6738, hsa-mir-9986, hsa-mir-4736, hsa-mir-5093, hsa-mir-6077, hsa-mir-4739, hsa-mir-492, hsa-mir-5700, hsa-mir-5189, hsa-mir-5092, hsa-mir-4276, hsa-mir-9-2, hsa-mir-6853, hsa-mir-6864, hsa-mir-7112, hsa-mir-153-1, hsa-mir-1-2, hsa-mir-3649, hsa-mir-639, hsa-mir-4767, hsa-mir-1267,
hsa-mir-5002, hsa-mir-4684, hsa-mir-5683, hsa-mir-512-2, hsa-mir-5187, hsa-mir-554, hsa-mir-2909, hsa-mir-4436a, hsa-mir-4680, hsa-mir-133b, hsa-mir-8081, hsa-mir-563, hsa-mir-9902-1, hsa-mir-6773, hsa-mir-1231, hsa-mir-512-1, hsa-mir-4455, hsa-mir-4452, hsa-mir-4312, hsa-mir-203b, hsa-mir-3137, hsa-mir-4477b, hsa-mir-649, hsa-mir-4474, hsa-mir-7846,
hsa-mir-1285-1, hsa-mir-487b, hsa-mir-1227, hsa-mir-941-3, hsa-mir-6810, hsa-mir-5572, hsa-mir-3140, hsa-mir-384, hsa-mir-6762, hsa-mir-486-1, hsa-mir-3190, hsa-mir-12126, hsa-mir-5192, hsa-mir-4538, hsa-mir-6859-2, hsa-mir-181b-1, hsa-mir-4802, hsa-mir-606, hsa-mir-3670-2, hsa-mir-653, hsa-mir-1243, hsa-mir-3922, hsa-mir-3908, hsa-mir-548v, hsa-mir-6793,
hsa-mir-6843, hsa-mir-3670-1, hsa-mir-6129, hsa-mir-5571, hsa-mir-941-2, hsa-mir-4252, hsa-mir-6883, hsa-mir-1205, hsa-mir-5089, hsa-mir-10526, hsa-mir-4319, hsa-mir-1303, hsa-mir-4787, hsa-mir-10a, hsa-mir-6730, hsa-mir-4460, hsa-mir-5787, hsa-mir-568, hsa-mir-8080, hsa-mir-3936, hsa-mir-7850, hsa-mir-425, hsa-mir-6083, hsa-mir-4734, hsa-mir-1293,
hsa-mir-4477a, hsa-mir-601, hsa-mir-10396a, hsa-mir-4437, hsa-mir-5698, hsa-mir-5196, hsa-mir-23b, hsa-mir-8066, hsa-mir-4421, hsa-mir-520a, hsa-mir-3179-4, hsa-mir-126, hsa-mir-6835, hsa-mir-6767, hsa-mir-6741, hsa-mir-3677, hsa-mir-25, hsa-mir-1322, hsa-mir-4471, hsa-mir-3141, hsa-mir-3688-1, hsa-mir-4696, hsa-mir-4746, hsa-mir-7845, hsa-mir-544b,
hsa-mir-6724-3, hsa-mir-548z

Level 2: binding at a promoter supported by high-throughput data (306):
hsa-let-7a-1, hsa-let-7a-2, hsa-let-7d, hsa-let-7f-1, hsa-let-7f-2, hsa-let-7g, hsa-mir-100, hsa-mir-101-2, hsa-mir-105-1, hsa-mir-105-2, hsa-mir-1204, hsa-mir-1229, hsa-mir-1236, hsa-mir-1238, hsa-mir-1244-1, hsa-mir-1248, hsa-mir-1256, hsa-mir-1266, hsa-mir-1270, hsa-mir-1278, hsa-mir-1282, hsa-mir-1284, hsa-mir-1287, hsa-mir-1289-1, hsa-mir-1290,
hsa-mir-1291, hsa-mir-1292, hsa-mir-1294, hsa-mir-1302-4, hsa-mir-1304, hsa-mir-1343, hsa-mir-137, hsa-mir-142, hsa-mir-146a, hsa-mir-147b, hsa-mir-148b, hsa-mir-15a, hsa-mir-15b, hsa-mir-16-1, hsa-mir-16-2, hsa-mir-17, hsa-mir-1825, hsa-mir-18a, hsa-mir-1909, hsa-mir-1914, hsa-mir-1915, hsa-mir-193a, hsa-mir-199a-2, hsa-mir-19a, hsa-mir-19b-1,
hsa-mir-203a, hsa-mir-205, hsa-mir-208a, hsa-mir-20a, hsa-mir-21, hsa-mir-2116, hsa-mir-214, hsa-mir-223, hsa-mir-2277, hsa-mir-2682, hsa-mir-26a-2, hsa-mir-301a, hsa-mir-302a, hsa-mir-302b, hsa-mir-302c, hsa-mir-302d, hsa-mir-3064, hsa-mir-30c-1, hsa-mir-30e, hsa-mir-3115, hsa-mir-3122, hsa-mir-3126, hsa-mir-3130-2, hsa-mir-3133, hsa-mir-3134,
hsa-mir-3138, hsa-mir-3142, hsa-mir-3144, hsa-mir-3150a, hsa-mir-3152, hsa-mir-3153, hsa-mir-3157, hsa-mir-3173, hsa-mir-3175, hsa-mir-3176, hsa-mir-32, hsa-mir-320a, hsa-mir-320b-2, hsa-mir-324, hsa-mir-339, hsa-mir-33a, hsa-mir-3607, hsa-mir-3610, hsa-mir-3611, hsa-mir-3613, hsa-mir-3614, hsa-mir-3615, hsa-mir-3655, hsa-mir-365b, hsa-mir-3662,
hsa-mir-3664, hsa-mir-3666, hsa-mir-367, hsa-mir-3680-1, hsa-mir-3680-2, hsa-mir-3684, hsa-mir-3691, hsa-mir-375, hsa-mir-3912, hsa-mir-3917, hsa-mir-3919, hsa-mir-423, hsa-mir-4292, hsa-mir-4293, hsa-mir-4295, hsa-mir-4296, hsa-mir-4306, hsa-mir-4307, hsa-mir-4435-1, hsa-mir-4435-2, hsa-mir-4436b-1, hsa-mir-4438, hsa-mir-4444-1, hsa-mir-4448, hsa-mir-4449,
hsa-mir-4450, hsa-mir-4457, hsa-mir-4459, hsa-mir-4485, hsa-mir-4506, hsa-mir-4511, hsa-mir-4512, hsa-mir-4515, hsa-mir-4517, hsa-mir-4518, hsa-mir-4523, hsa-mir-4525, hsa-mir-4529, hsa-mir-454, hsa-mir-4633, hsa-mir-4639, hsa-mir-4642, hsa-mir-4646, hsa-mir-4648, hsa-mir-4651, hsa-mir-4655, hsa-mir-4657, hsa-mir-4663, hsa-mir-4666a, hsa-mir-4667,
hsa-mir-4673, hsa-mir-4676, hsa-mir-4688, hsa-mir-4695, hsa-mir-4723, hsa-mir-4725, hsa-mir-4745, hsa-mir-4747, hsa-mir-4749, hsa-mir-4750, hsa-mir-4751, hsa-mir-4755, hsa-mir-4756, hsa-mir-4760, hsa-mir-4761, hsa-mir-4769, hsa-mir-4771-2, hsa-mir-4779, hsa-mir-4784, hsa-mir-4789, hsa-mir-4793, hsa-mir-4796, hsa-mir-4800, hsa-mir-4804, hsa-mir-491,
hsa-mir-499a, hsa-mir-5000, hsa-mir-5006, hsa-mir-5009, hsa-mir-5047, hsa-mir-5091, hsa-mir-5094, hsa-mir-5194, hsa-mir-548a-3, hsa-mir-548ah, hsa-mir-548aw, hsa-mir-548d-1, hsa-mir-548f-3, hsa-mir-548l, hsa-mir-548s, hsa-mir-548y, hsa-mir-553, hsa-mir-555, hsa-mir-558, hsa-mir-5587, hsa-mir-559, hsa-mir-5690, hsa-mir-5692b, hsa-mir-5695, hsa-mir-5702,
hsa-mir-5706, hsa-mir-571, hsa-mir-576, hsa-mir-581, hsa-mir-582, hsa-mir-589, hsa-mir-607, hsa-mir-6079, hsa-mir-609, hsa-mir-611, hsa-mir-6125, hsa-mir-614, hsa-mir-616, hsa-mir-623, hsa-mir-624, hsa-mir-625, hsa-mir-630, hsa-mir-636, hsa-mir-641, hsa-mir-643, hsa-mir-644a, hsa-mir-647, hsa-mir-648, hsa-mir-6504, hsa-mir-6505,
hsa-mir-6509, hsa-mir-6511a-1, hsa-mir-6514, hsa-mir-664a, hsa-mir-6721, hsa-mir-6728, hsa-mir-6732, hsa-mir-6739, hsa-mir-6747, hsa-mir-6751, hsa-mir-6752, hsa-mir-6754, hsa-mir-6755, hsa-mir-6763, hsa-mir-6766, hsa-mir-6769a, hsa-mir-6769b, hsa-mir-6770-1, hsa-mir-6770-3, hsa-mir-6775, hsa-mir-6780a, hsa-mir-6785, hsa-mir-6791, hsa-mir-6797, hsa-mir-6799,
hsa-mir-6801, hsa-mir-6802, hsa-mir-6803, hsa-mir-6804, hsa-mir-6805, hsa-mir-6807, hsa-mir-6809, hsa-mir-6812, hsa-mir-6814, hsa-mir-6824, hsa-mir-6827, hsa-mir-6831, hsa-mir-6832, hsa-mir-6834, hsa-mir-6844, hsa-mir-6847, hsa-mir-6848, hsa-mir-6849, hsa-mir-6850, hsa-mir-6851, hsa-mir-6857, hsa-mir-6859-1, hsa-mir-6859-3, hsa-mir-6866, hsa-mir-6869,
hsa-mir-6871, hsa-mir-6872, hsa-mir-6873, hsa-mir-6877, hsa-mir-6878, hsa-mir-6890, hsa-mir-6892, hsa-mir-6894, hsa-mir-6895, hsa-mir-7106, hsa-mir-711, hsa-mir-7111, hsa-mir-744, hsa-mir-762, hsa-mir-7641-2, hsa-mir-765, hsa-mir-767, hsa-mir-7705, hsa-mir-7847, hsa-mir-7854, hsa-mir-8072, hsa-mir-8085, hsa-mir-92a-1, hsa-mir-933, hsa-mir-937,
hsa-mir-939, hsa-mir-942, hsa-mir-943, hsa-mir-944, hsa-mir-95, hsa-mir-98

Transcription factor: GATA3 (GATA binding protein 3)
